# muscle cell of ventral longitudinal muscle 4

Organism: Drosophila melanogaster
Source: Alliance of Genome Resources curated wild-type expression

Any muscle cell (FBbt:00005074) that is part of some ventral longitudinal muscle 4 (FBbt:00059139).

Genes expressed here (3):
- Poxm (Pox meso): (embryonic stage 16, in situ reporter) PMID:17942482
- sd (scalloped): (embryonic stage 14, immunohistochemistry) PMID:23389965; (embryonic stage 16, immunohistochemistry) PMID:23389965; 4 more
- vg (vestigial): (embryonic stage 15, immunohistochemistry) PMID:18987343; (dorsal closure stage, immunohistochemistry) PMID:18987343; 5 more

Further genes annotated to more specific terms (12):
cact CaMKII Csp dl Ip6k NetB nSyb NT1 Ptx1 shakB spz5 Tl

Identifier: FBbt:00110247
Synonyms: VL4 muscle cell
Parent terms: is a ventral longitudinal muscle cell; part of ventral longitudinal muscle 4
Child terms with annotated genes: muscle cell of metathoracic ventral longitudinal muscle 4 (1); muscle cell of A1-7 ventral longitudinal muscle 4 (12)
